positive regulation of type II interferon production (GO:0032729)
Mus musculus, miEAA, GO Annotations indirect mature

microRNAs (199):
mmu-miR-3112-5p, mmu-miR-125b-5p, mmu-miR-30a-5p, mmu-miR-684, mmu-miR-3075-5p, mmu-miR-211-5p, mmu-miR-374b-5p, mmu-miR-466m-5p, mmu-miR-466p-5p, mmu-miR-18a-5p, mmu-miR-692, mmu-miR-199a-5p, mmu-miR-1927, mmu-miR-188-5p, mmu-miR-5112, mmu-miR-3064-5p, mmu-miR-466b-3p, mmu-miR-695, mmu-miR-1967, mmu-miR-717, mmu-miR-5098, mmu-miR-5125, mmu-miR-377-3p, mmu-miR-3065-5p, mmu-miR-199a-3p,
mmu-miR-1188-5p, mmu-miR-15a-5p, mmu-miR-98-5p, mmu-miR-3079-5p, mmu-miR-146a-5p, mmu-miR-709, mmu-miR-466h-3p, mmu-miR-126a-5p, mmu-miR-466d-5p, mmu-miR-30d-5p, mmu-miR-5127, mmu-miR-298-5p, mmu-miR-876-3p, mmu-miR-1198-5p, mmu-miR-1b-5p, mmu-miR-3085-3p, mmu-miR-128-3p, mmu-miR-466p-3p, mmu-miR-124-3p, mmu-miR-30b-5p, mmu-miR-9-5p, mmu-miR-27a-3p, mmu-miR-1a-3p, mmu-miR-126a-3p, mmu-miR-466c-3p,
mmu-miR-200a-3p, mmu-miR-697, mmu-miR-669b-5p, mmu-miR-1898, mmu-miR-450b-5p, mmu-miR-10a-5p, mmu-miR-294-3p, mmu-miR-690, mmu-miR-5108, mmu-miR-665-3p, mmu-miR-466k, mmu-miR-5135, mmu-miR-3086-3p, mmu-miR-425-5p, mmu-miR-452-5p, mmu-miR-466m-3p, mmu-miR-546, mmu-miR-344e-3p, mmu-miR-466q, mmu-let-7g-5p, mmu-miR-181d-5p, mmu-miR-375-3p, mmu-miR-3473c, mmu-miR-1896, mmu-miR-466f-3p,
mmu-miR-122-5p, mmu-miR-675-3p, mmu-miR-340-5p, mmu-miR-694, mmu-miR-30c-5p, mmu-miR-3473d, mmu-miR-297b-5p, mmu-miR-466j, mmu-miR-200b-3p, mmu-miR-19b-3p, mmu-miR-1964-5p, mmu-miR-669h-3p, mmu-miR-150-5p, mmu-miR-188-3p, mmu-miR-344d-3p, mmu-miR-1187, mmu-miR-350-3p, mmu-miR-105, mmu-miR-204-5p, mmu-miR-1946a, mmu-miR-3104-5p, mmu-let-7d-5p, mmu-miR-376b-3p, mmu-miR-129-5p, mmu-miR-466o-3p,
mmu-miR-673-5p, mmu-miR-20a-5p, mmu-miR-466e-5p, mmu-miR-3100-5p, mmu-miR-703, mmu-miR-135a-5p, mmu-miR-296-3p, mmu-miR-26a-5p, mmu-miR-1199-5p, mmu-let-7e-5p, mmu-miR-466n-5p, mmu-miR-451a, mmu-miR-16-5p, mmu-miR-302b-3p, mmu-let-7a-5p, mmu-miR-301b-3p, mmu-miR-1930-5p, mmu-miR-362-3p, mmu-miR-674-5p, mmu-miR-764-5p, mmu-miR-297a-5p, mmu-miR-129-1-3p, mmu-miR-17-5p, mmu-miR-155-5p, mmu-miR-450b-3p,
mmu-miR-134-5p, mmu-miR-541-5p, mmu-miR-335-3p, mmu-miR-3103-3p, mmu-miR-205-5p, mmu-miR-212-5p, mmu-miR-290a-5p, mmu-miR-339-5p, mmu-miR-22-3p, mmu-miR-369-3p, mmu-miR-3074-5p, mmu-miR-1894-5p, mmu-miR-669k-3p, mmu-miR-141-3p, mmu-miR-324-3p, mmu-let-7c-5p, mmu-miR-466i-3p, mmu-miR-30e-5p, mmu-miR-203-3p, mmu-miR-1961, mmu-miR-292a-5p, mmu-miR-202-3p, mmu-miR-34b-5p, mmu-miR-129-2-3p, mmu-miR-1953,
mmu-miR-329-3p, mmu-miR-29a-3p, mmu-miR-10b-5p, mmu-miR-181a-5p, mmu-miR-3089-5p, mmu-miR-135b-5p, mmu-miR-759, mmu-miR-410-3p, mmu-miR-384-5p, mmu-miR-297c-5p, mmu-miR-3097-5p, mmu-miR-3097-3p, mmu-miR-24-3p, mmu-miR-181b-5p, mmu-miR-466h-5p, mmu-miR-1192, mmu-miR-505-5p, mmu-let-7b-5p, mmu-miR-302a-3p, mmu-miR-706, mmu-miR-140-5p, mmu-miR-495-3p, mmu-miR-741-3p, mmu-miR-295-3p, mmu-miR-19a-3p,
mmu-miR-351-5p, mmu-miR-466i-5p, mmu-miR-669f-3p, mmu-miR-3110-5p, mmu-miR-3100-3p, mmu-miR-876-5p, mmu-miR-466a-5p, mmu-let-7i-5p, mmu-miR-511-3p, mmu-let-7f-5p, mmu-miR-466l-5p, mmu-miR-542-3p, mmu-miR-3082-5p, mmu-miR-27b-3p, mmu-miR-5116, mmu-miR-302d-3p, mmu-miR-149-5p, mmu-miR-669m-5p, mmu-miR-1195, mmu-miR-804, mmu-miR-291a-3p, mmu-miR-106a-5p, mmu-miR-3087-3p, mmu-miR-182-5p
